Gene list: PMC6547541-13059 2019 1713 MOESM2 ESM.xlsx-Clo DN-Unnamed 39
Species: Homo sapiens
Database: Enrichr library Rummagene signatures
Study: PMC6547541
Set type: gene sets mined from supplementary tables of open-access papers
Resource: https://rummagene.com/

Labelled down (69):
DENND2B, IREB2, MAPKAPK3, MCCC2, MEN1, MTA2, MUC3A, MUC3B, MYBBP1A, NIPAL2, NME1-NME2, NME2, NME2P1, NOP14, NOXA1, OTC, OTUD7B, PARP10, PIP5K1C, POLD1, POLR2A, PPCDC, PRKDC, PTK2B, RAPGEF1,
RASL11A, RB1CC1, RNF144A, RPIA, SCYL1, SEC24B, SEMA4G, SETMAR, SHKBP1, SLC25A19, SLC39A7, SNRPA, SPAG9, SPTY2D1, STIM1, SYVN1, TAF8, TBCD, TCERG1, TFE3, TICAM1, TLCD2, TMEM201, TOMM40, TOMM40L,
TP53I11, TP53INP1, TRIB2, TRIM8, U2AF2, UBXN8, ULBP1, ULBP2, ULBP3, WIPI2, WIZ, ZNF326, ZNF384, ZNF524, ZNF710, ZSCAN5A, ZSCAN5B, ZSCAN5C, ZSCAN5DP
